Gene list: abnormal cajal-retzius cell morphology
Species: Mus musculus (genes given as human orthologs)
Database: Harmonizome dataset MPO Gene-Phenotype Associations
Description: any structural anomaly of the distinct population of large, bipolar cells, distributed in a continuous band along the marginal zone of the cortex extending to the molecular layer of the dentate gyrus (Mammalian Phenotype Ontology, MP_0008030)
Link: http://www.informatics.jax.org/searches/Phat.cgi?id=MP:0008030
Set type: phenotype
Association: gene-phenotype associations from phenotyping studies of knockout mice
Measurement: association by various assays depending on phenotype

Genes (7):
- PRX (periaxin)
- PSEN1 (presenilin 1)
- NEUROG2 (neurogenin 2)
- LAMC1 (laminin subunit gamma 1)
- ADGRG1 (adhesion G protein-coupled receptor G1)
- TP73 (tumor protein p73)
- KIT (KIT proto-oncogene, receptor tyrosine kinase)
